Gene list: abnormal cephalic neural fold morphology
Species: Mus musculus (genes given as human orthologs)
Database: Harmonizome dataset MPO Gene-Phenotype Associations
Description: any structural anomaly of the elevated margins of the neural groove that are located in the future cephalic region of the embryo (Mammalian Phenotype Ontology, MP_0011259)
Link: http://www.informatics.jax.org/searches/Phat.cgi?id=MP:0011259
Set type: phenotype
Association: gene-phenotype associations from phenotyping studies of knockout mice
Measurement: association by various assays depending on phenotype

Genes (9):
CNBP, RTEL1, OTX2, SSBP3, AXIN1, CSK, EFNA5, OVOL2, PDPK1
